Organism: Homo sapiens
Source: Rat Genome Database disease ontology annotations
Further genes annotated only to more specific terms: 1912
Evidence codes: IAGP association of genotype and phenotype

Genes annotated directly (2):
- XRCC1 (X-ray repair cross complementing 1): susceptibility, IAGP PMID:23534771
- XRCC3 (X-ray repair cross complementing 3): susceptibility, IAGP PMID:23534771

Disease: central nervous system cancer
A nervous system cancer that is located in the central nervous system.
Identifier: DOID:3620
Synonyms: CNS neoplasm; malignant neoplasm of central nervous system; malignant tumor of CNS
Parent terms: is a nervous system cancer; is a Central Nervous System Neoplasms
Child terms with annotated genes: brain cancer (1886); central nervous system sarcoma (5); cranial nerve malignant neoplasm (4); meningioma (45); central nervous system germ cell tumor (6); central nervous system melanocytic neoplasm (1); central nervous system mesenchymal non-meningothelial tumor (2); spinal cancer (3); central nervous system hematologic cancer (20)
